Phenotype: abnormal epidermal-dermal junction morphology
Species: Mus musculus
Database: Mouse Genome Informatics, Mammalian Phenotype annotations of single-gene genotypes
Description: any structural anomaly of the multi-layer basement membrane between the dermis and epidermis that serves to adhere the dermis and epidermis, provide mechanical support for the epidermis, and forms a barrier to cells and large molecules across the junction
Identifier: MP:0011159
Synonyms: abnormal dermal-epidermal junction morphology; abnormal dermo-epidermal junction morphology; abnormal EDJ morphology
Parent terms: is a abnormal skin morphology
Child terms with annotated genes: dermal-epidermal separation (9)

Genes whose perturbation gives this phenotype (6):
- Lama5 (laminin, alpha 5): Lama5<tm1.1Mggte>/Lama5<tm1.1Mggte> PMID:28735299
- Adamts10 (ADAM metallopeptidase with thrombospondin type 1 motif 10): Adamts10<em1Cbal>/Adamts10<em1Cbal> PMID:30060141
- Lamb3 (laminin, beta 3): Lamb3<tm1.1Hosc>/Lamb3<tm1.1Hosc> PMID:25350318
- Lamc2 (laminin, gamma 2): Lamc2<jeb>/Lamc2<jeb> PMID:22507638
- Col17a1 (collagen, type XVII, alpha 1): Col17a1<tm1Tiin>/Col17a1<tm1Tiin> PMID:25310407
- Slc27a4 (solute carrier family 27 (fatty acid transporter), member 4): Slc27a4<tm1Wsr>/Slc27a4<tm1Wsr> PMID:12821645; Slc27a4<tm1.1Wsr>/Slc27a4<tm1.1Wsr> PMID:12821645

Further genes annotated to more specific terms (6):
- Ahdc1 (AT hook, DNA binding motif, containing 1)
- Col7a1 (collagen, type VII, alpha 1)
- Dsp (desmoplakin)
- Itgb4 (integrin beta 4)
- Plec (plectin)
- Trp63 (transformation related protein 63)
